pseudouridine synthesis
Homo sapiens, Harmonizome dataset GO Biological Process Annotations 2023

The intramolecular conversion of uridine to pseudouridine within an RNA molecule. This posttranscriptional base modification occurs in tRNA, rRNA, and snRNAs. (Gene Ontology, GO_0001522)

Link: http://amigo.geneontology.org/amigo/term/GO_0001522
Set type: biological process
Association: gene-biological process associations from curated gene annotations
Measurement: association by literature curation

Genes (13):
DKC1 NHP2 NOP10 PUS1 PUS10 PUS3 PUS7 PUS7L PUSL1 RPUSD2 RPUSD4 TRUB1 TRUB2
